Organism: Homo sapiens
Source: miEAA, NPInter mature

microRNAs (44):
hsa-miR-449b-3p hsa-miR-302b-3p hsa-miR-520a-5p hsa-miR-1298-5p hsa-miR-155-3p hsa-miR-301a-3p hsa-miR-3129-5p hsa-miR-106a-3p hsa-miR-93-3p hsa-miR-302d-3p hsa-miR-520b-3p hsa-miR-301b-3p hsa-miR-181b-3p hsa-miR-372-3p hsa-miR-1271-3p hsa-miR-519d-3p hsa-miR-613 hsa-miR-373-3p hsa-miR-19b-1-5p hsa-miR-526b-3p hsa-miR-199a-5p hsa-miR-520c-3p hsa-miR-182-3p hsa-miR-520d-5p hsa-miR-302a-3p
hsa-miR-4295 hsa-miR-449a hsa-miR-136-3p hsa-miR-193b-3p hsa-miR-520e-3p hsa-miR-23a-3p hsa-miR-3666 hsa-miR-454-3p hsa-miR-96-5p hsa-miR-130a-3p hsa-miR-5590-3p hsa-miR-199b-5p hsa-miR-20b-3p hsa-miR-218-1-3p hsa-miR-106b-3p hsa-miR-34a-3p hsa-miR-302e hsa-miR-27b-3p hsa-miR-130b-3p

microRNA set: NDUFAF6
